Organism: Homo sapiens
Source: Enrichr library Virus-Host PPI P-HIPSTer 2020
Set type: human proteins that interact, or are predicted to interact, with a virus or viral protein
Resource: http://phipster.org/

Genes (51):
AHCY, APP, ATM, BRCA1, BTAF1, CDK2, DDX18, DDX21, DDX23, DDX25, DDX27, DDX28, DDX3X, DDX41, DDX42, DDX47, DDX5, DDX6, DHX9, EIF4A3, ELAVL1, EP300, ERCC6, ESR1, GRB2,
HSPA4, HSPA5, HSPA8, MAGOH, MSN, PAICS, PFAS, PKM, PSMD4, SFN, SMARCA4, SMARCA5, SRC, STAT1, STAT3, TDRD12, TERF1, TERF2, TTF2, VCP, YWHAB, YWHAE, YWHAG, YWHAH, YWHAQ,
YWHAZ

Gene set: Molluscum contagiosum virus subtype 1 MC095R (gene: MC095R)
